Relations of Homo sapiens HOXC4 in curated interaction databases, through Pathway Commons

HOXC4 interacts with A2M (IntAct) [PMID 32814053]; ANKHD1 (IntAct/BioGRID) [PMID 26186194, 28514442, 33961781]; ANKRD17 (IntAct/BioGRID) [PMID 26186194, 28514442, 33961781]; ANKRD28 (IntAct/BioGRID) [PMID 26186194, 28514442, 33961781]; APP (BioGRID) [PMID 21244100]; ATXN1 (IntAct) [PMID 32814053]; CHMP4A (BioGRID) [PMID 33961781]; CLK3 (IntAct/BioGRID) [PMID 32296183]; CSNK2A1 (IntAct/BioGRID) [PMID 32296183]; DMWD (IntAct) [PMID 32814053]; DNM2 (IntAct) [PMID 32814053]; ELMOD2 (IntAct/BioGRID) [PMID 21988832]; ERBIN (IntAct/BioGRID) [PMID 26186194, 28514442, 33961781]; EXOSC5 (IntAct/BioGRID) [PMID 32296183]; GDAP1 (IntAct) [PMID 32814053]; GRN (IntAct) [PMID 32814053]; HLA-A (IntAct) [PMID 32814053]; HNRNPH1 (BioGRID) [PMID 26760575]; HNRNPL (BioGRID) [PMID 28611215]; HOXB5 (IntAct/BioGRID) [PMID 26186194, 28514442, 33961781]; HTT (IntAct/BioGRID) [PMID 23275563, 32814053]; KAT5 (IntAct) [PMID 32814053]; KIF1B (IntAct) [PMID 32814053]; LMO3 (IntAct) [PMID 32814053]; LYN (BioGRID) [PMID 23503679].
HOXC4 interacts with MAST1 (IntAct/BioGRID) [PMID 32707033]; MYCN (BioGRID) [PMID 35013218]; NCK2 (IntAct/BioGRID) [PMID 25416956, 32296183]; NSD3 (IntAct/BioGRID) [PMID 23455924]; PGK2 (BioGRID) [PMID 33961781]; PIAS4 (IntAct) [PMID 32814053]; POU2AF1 (HPRD) [PMID 12672812]; POU2F1 (BioGRID) [PMID 12672812]; PPIB (IntAct) [PMID 32814053]; PRKDC (HPRD) [PMID 11279128]; PRMT5 (IntAct/BioGRID) [PMID 23455924]; PRMT6 (IntAct/BioGRID) [PMID 23455924]; RABGAP1 (IntAct/BioGRID) [PMID 26186194, 28514442, 33961781]; RABGAP1L (IntAct/BioGRID) [PMID 26186194, 28514442, 33961781]; RCHY1 (BioGRID) [PMID 26496426]; RNF11 (IntAct) [PMID 32814053]; RNF32 (IntAct/BioGRID) [PMID 21988832]; RNH1 (BioGRID) [PMID 33961781]; RPRD1B (IntAct/BioGRID) [PMID 32296183]; SETDB1 (IntAct) [PMID 32814053]; SMN1 (IntAct) [PMID 32814053]; SMN2 (IntAct) [PMID 32814053]; SNCA (IntAct) [PMID 32814053]; SOD1 (IntAct) [PMID 32814053]; SOX10 (HPRD) [PMID 16582099].
HOXC4 interacts with SPRED1 (IntAct) [PMID 32814053]; SUV39H1 (IntAct/BioGRID) [PMID 23455924]; TGFBR1 (BIND) [PMID 15761153]; TSC1 (IntAct) [PMID 32814053]; XRCC5 (BioGRID/HPRD) [PMID 12672812]; XRCC6 (BioGRID/HPRD) [PMID 11279128, 12672812]; YWHAG (IntAct) [PMID 32814053].